Organism: Homo sapiens
Source: Enrichr library Rummagene transcription factors
Set type: gene sets mined from supplementary tables of open-access papers
Resource: https://rummagene.com/

Genes (11):
- CHD4 (chromodomain helicase DNA binding protein 4)
- EGR1 (early growth response 1)
- FOS (Fos proto-oncogene, AP-1 transcription factor subunit)
- GATA3 (GATA binding protein 3)
- JUND (JunD proto-oncogene, AP-1 transcription factor subunit)
- NCOR1 (nuclear receptor corepressor 1)
- PML (PML nuclear body scaffold)
- SMARCB1 (SWI/SNF related BAF chromatin remodeling complex subunit B1)
- STAT1 (signal transducer and activator of transcription 1)
- TCF12 (transcription factor 12)
- ZEB1 (zinc finger E-box binding homeobox 1)

Gene set: PMC7426400-Data Sheet 1.docx-9-ATF1 ATF1
Study: PMC7426400
